# GOMF_STEROID_BINDING

Organism: Homo sapiens
Source: MSigDB 2026.2.Hs, GO molecular function

steroid binding

Members (102):
OSBPL3 CETP CYB5D2 NPC2 GRAMD1C APOD INSIG2 TSPO GRAMD1B SCARB2 RORC RORA HSD11B2 GRAMD1A VDR ATP1A2 SCAP PROM2 OSBPL5 ATP1A3 AKR1D1 GPR183 AR OSBPL6 SIDT1
STAR APOA2 ANXA6 OSBPL9 PTCH1 OSBPL11 GPR141 ESRRB STARD3NL ERLIN1 PMP2 PAQR7 VMA12 CD81 NPC1L1 SOAT2 SERPINA6 CAV1 SYP CYP2R1 OSBPL8 STING1 GPER1 UGT1A8 VDAC2
HSD17B1 NINJ2 STARD4 CYP3A4 VDAC1 PIKFYVE APOC3 OSBP2 SHBG OSBP PGRMC2 SMO STARD3 SOAT1 ABCA1 GAS1 ATP1A1 INSIG1 FABP1 NR3C1 GC OSBPL10 GPR155 MINAR2 ABCG1
OSBPL7 SLC38A9 ESR1 PGR SULT2B1 OSBPL2 APOF OSBPL1A TSPO2 HSD11B1 UGT1A1 NR1H3 SCP2 TULP3 ESR2 NR1H4 NFE2L1 NPC1 ESRRG ATP5PO ESRRA TMEM97 APOA1 STARD5 EPHX1
PAQR8 PGRMC1

Exact source: GO:0005496
